Organism: Danio rerio
Source: Alliance of Genome Resources curated wild-type expression
Aspect: zebrafish anatomy

Genes expressed here (32):
- hbbe1.1 (hemoglobin beta embryonic-1.1): (Larval:Day 4, RNA in situ) PMID:17559829
- supt16h (SPT16 homolog, facilitates chromatin remodeling subunit): (Pharyngula:Prim-5, RT-PCR) PMID:33230303
- irf4a (interferon regulatory factor 4a): (Hatching:Long-pec, RNA in situ) PMID:26300447
- notch1b (notch receptor 1b): (Pharyngula:Prim-5, RNA in situ) PMID:25230933
- smarca5 (SNF2 related chromatin remodeling ATPase 5): (Pharyngula:Prim-25, RT-PCR) PMID:32756943; (Larval:Protruding-mouth, RT-PCR) PMID:32756943
- tal1 (T-cell acute lymphocytic leukemia 1): (Segmentation:26+ somites, RT-PCR) PMID:35409193; (Segmentation:1-4 somites, RNA in situ) PMID:24008197; 23 more
- dnmt3bb.1 (DNA methyltransferase 3 beta, tandem duplicate b.1): (Pharyngula:Prim-25, RNA in situ) PMID:26814702
- chd4b (chromodomain helicase DNA binding protein 4b): (Larval:Protruding-mouth, RT-PCR) PMID:32756943; (Pharyngula:Prim-25, RT-PCR) PMID:32756943
- gh1 (growth hormone 1): (Juvenile:Days 45-89, RNA in situ) PMID:20823231
- gfi1aa (growth factor independent 1A transcription repressor a): (Pharyngula:Prim-5, RNA in situ) PMID:27432513
- chd2 (chromodomain helicase DNA binding protein 2): (Pharyngula:Prim-25, RT-PCR) PMID:32756943; (Larval:Protruding-mouth, RT-PCR) PMID:32756943
- lmo2 (LIM domain only 2 (rhombotin-like 1)): (Segmentation:5-9 somites, RNA in situ) PMID:18504458; (Segmentation:5-9 somites, RNA in situ) PMID:19864643; 5 more
- smarca2 (SWI/SNF related BAF chromatin remodeling complex subunit ATPase 2): (Larval:Protruding-mouth, RT-PCR) PMID:32756943; (Pharyngula:Prim-25, RT-PCR) PMID:32756943
- ssrp1a (structure specific recognition protein 1a): (Hatching:Long-pec, RT-PCR) PMID:33230303
- gata2a (GATA binding protein 2a): (Segmentation:14-19 somites, RNA in situ) PMID:20036229; (Segmentation:14-19 somites, RNA in situ) PMID:27486814; 1 more
- smarca4a (SWI/SNF related BAF chromatin remodeling complex subunit ATPase 4a): (Pharyngula:Prim-25, RT-PCR) PMID:32756943; (Larval:Protruding-mouth, RT-PCR) PMID:32756943
- ptprr (protein tyrosine phosphatase receptor type R): (Larval:Protruding-mouth, RNA in situ) PMID:33785593
- ikzf1 (IKAROS family zinc finger 1 (Ikaros)): (Larval:Day 4, RNA in situ) PMID:27402973; (Pharyngula:Prim-5, RNA in situ) PMID:24835394; 2 more
- lcp1 (lymphocyte cytosolic protein 1 (L-plastin)): (Pharyngula:Prim-15, RNA in situ) PMID:24124088
- kirrel2 (kirre like nephrin family adhesion molecule 2): (Pharyngula:Prim-5, RNA in situ) PMID:17529975
- etsrp (ETS1-related protein): (Segmentation:5-9 somites, RNA in situ) PMID:27197559
- notch1a (notch receptor 1a): (Pharyngula:Prim-5, RNA in situ) PMID:25230933
- ccr9a (C-C motif chemokine receptor 9a): (Larval:Protruding-mouth, RNA in situ) PMID:33785593
- spi1b (Spi-1 proto-oncogene b): (Pharyngula:Prim-15, RNA in situ) PMID:24124088
- gata1a (GATA binding protein 1a): (Segmentation:26+ somites, RNA in situ) PMID:7588049; (Segmentation:10-13 somites, RNA in situ) PMID:20040115; 3 more
- bptf (bromodomain PHD finger transcription factor): (Larval:Protruding-mouth, RT-PCR) PMID:32756943; (Pharyngula:Prim-25, RT-PCR) PMID:32756943
- csf1ra (colony stimulating factor 1 receptor, a): (Pharyngula:Prim-15, RNA in situ) PMID:24124088
- runx1 (RUNX family transcription factor 1): (Hatching:Long-pec, RNA in situ) PMID:29615667; (Hatching:Long-pec, RNA in situ) PMID:34588613; 38 more
- ino80 (INO80 complex ATPase subunit): (Larval:Protruding-mouth, RT-PCR) PMID:32756943; (Pharyngula:Prim-25, RT-PCR) PMID:32756943
- myb (MYB proto-oncogene, transcription factor): (Larval:Protruding-mouth, RNA in situ) PMID:39178846; (Larval:Protruding-mouth, RNA in situ) PMID:26131719; 67 more
- notch2 (notch receptor 2): (Larval:Protruding-mouth, RNA in situ) PMID:33785593
- ezh2 (enhancer of zeste 2 polycomb repressive complex 2 subunit): (Hatching:Long-pec, RT-PCR) PMID:34143974

Structure: hematopoietic multipotent progenitor cell
A hematopoietic multipotent progenitor cell is multipotent, but not capable of long-term self-renewal. These cells are characterized as lacking lineage cell surface markers and being CD34-positive in both mice and humans.
Identifier: ZFA:0009354
Synonyms: hematopoietic progenitor cell; hemopoietic progenitor cell
Parent terms: is a anatomical entity; is a hematopoietic cell
